Organism: Homo sapiens
Source: Harmonizome dataset CCLE Cell Line Gene CNV Profiles
Set type: cell line
Association: gene-cell line associations by copy number variation of gene across cell lines
Measurement: copy number variation by microarray

High copy number (550):
PANTR1, C19orf47, MIR641, PSMC4, ZNF546, ZFP36, MIR4530, GMFG, LRFN1, IFNL1, MED29, PAF1, DLL3, ZNF780A, RPS16, PLEKHG2, SUPT5H, AKT2, TIMM50, CCNP, TTC9B, LGALS14, ZNF780B, FBL, LGALS16,
LOC100129935, EID2B, LGALS17A, CLC, EID2, SAMD4B, SELENOV, DYRK1B, LGALS13, LEUTX, MAP3K10, FCGBP, FBXL17, BET1L, CIMAP1A, RIC8A, SIGIRR, PKP3, ANO9, UOX, SAMD13, DNASE2B, NLRP6, PGGHG, IFITM5,
IFITM2, IFITM1, IFITM3, SIRT3, PRKACB, TTLL7, CTSD, IFITM10, TNNI2, SYT8, KCNQ1DN, KCNQ1OT1, TSSC4, CD81, TRPM5, MRPL23, H19, MIR675, MRPL23-AS1, GNG5, RPF1, CTBS, LINC01555, KCNQ1, LGALS7,
LGALS4, CAPN12, LGALS7B, ZNHIT6, CCN1, CLCA2, ODF2L, COL24A1, CLCA1, RIC3, LMO1, C11orf21, TSPAN32, ASCL2, MCOLN2, LPAR3, TUB, NLRP10, EIF3F, OR10A6, OR10A3, BCL10, LOC646626, KRTAP5-AS1, DUSP8,
KRTAP5-1, KRTAP5-2, KRTAP5-4, TACC2, OR52I1, OR52I2, TRIM68, OR51G2, OR51G1, OR51F2, OR52R1, OR51F1, OR51S1, OR51T1, OR52K1, OR52K2, OR51A7, OR52M1, SLC66A2, HSBP1L1, TXNL4A, SCT, CDHR5, DRD4, RNH1,
RBFA, IRF7, MIR210HG, LRRC56, HRAS, RASSF7, LMNTD2, MIR210, FAM99A, B4GALNT4, KCNG2, PSMD13, PTDSS2, KRTAP5-3, OR56A1, MIR4298, LSP1, CDKN1C, CARS1, NAP1L4, SNORA54, PHLDA2, SLC67A1-AS, SLC67A1, OR52H1,
UBQLN3, UBQLNL, SSX2IP, OR52B6, OR56B1, OR52D1, OR52N4, FAM99B, TRIM34, TRIM5, TRIM22, DEAF1, OR52E2, OR52A1, OR52A5, OR51M1, OR51B2, OR51B6, OR51B4, OR51Q1, OR51I1, HBBP1, HBD, HBE1, OR51V1,
HBB, ACTN4, MAP4K1, RYR1, EIF3K, HNRNPL, SIRT2, ECH1, RINL, MIR4423, SYDE2, MCOLN3, DNAI3, OR5P3, OR5E1P, LOC283299, KRTAP5-6, MRGPRG-AS1, MRGPRG, MRGPRE, OSBPL5, MMP26, OR51L1, OR52J3, C1orf52,
BRSK2, LOC100131655, TOLLIP-DT, MUC2, TOLLIP, MUC5B, LINC00908, MUC6, ZNF516, RBMXL2, ZNF214, NLRP14, OR7E12P, ZNF195, ILK, DNHD1, RRP8, OR10A2, OR2D2, ARFIP2, OR6A2, OR2AG1, TAF10, TIMM10B, OR10A4,
MRPL17, OR2AG2, DCHS1, GVINP1, TPP1, OR10A5, SMPD1, APBB1, HPX, POLR2L, PNPLA2, RPLP2, CRACR2B, PIDD1, CEND1, CD151, SLC25A22, TSPAN4, SNORA52, EPS8L2, TMEM80, LOC171391, CHID1, GATD1, AP2A2,
PARD6G-AS1, SALL3, PARD6G, TALDO1, LOC339298, LOC143666, PHRF1, CTDP1, OR52L1, OR56A4, IFNL3, ACP7, SYCN, NCCRP1, FBXO27, IFNL2, PAK4, NFATC1, OR51E2, OR51D1, OR51E1, HBG2, CCER2, NFKBIB, FBXO17,
SARS2, MRPS12, EBLN3P, SYT9, OLFML1, TRIM66, SNORA3A, SNORA3B, RPL27A, AKIP1, C11orf16, OR51I2, ASCL3, TMEM9B, NRIP3, ART5, CHRNA10, ART1, GALR1, ZNF236, KRTAP5-5, CYB5R2, OVCH2, TRIM21, ZNF215,
OR2D3, C11orf40, CNGA4, OR52B2, OR52W1, FHIP1B, C11orf42, TRIM3, OR56B4, ADNP2, MBP, ATP9B, NUP98, PGAP2, RHOG, MIR4687, CAVIN3, OR52E6, OR52N2, OR56A3, OR56A5, HBG1, TOMM5, SNORA23, IPO7,
ADM, TSSC2, MIR4476, ZBTB5, ZCCHC7, MIR4475, POLR1E, DENND2B, OR51B5, STK33, SCUBE2, KRT8P41, MIR5691, PPFIBP2, SMIM21, MIR4540, LYVE1, MIR4485, MTRNR2L8, RNF141, AMPD3, PTGR3, TSHZ1, TIMM21, C18orf63,
FBXO15, DENND5A, ZNF143, LOC644656, SMAD4, OR52B4, FRMPD1, CTR9, SNORD97, EIF4G2, GRHPR, FBXO10, TRMT10B, ZBED5, ZBED5-AS1, MIR4686, MIR483, INS, TH, IGF2, IGF2-AS, INS-IGF2, STIM1, RRM1, TRPC2,
LOC100506082, OR5P2, DIPK1C, IRAG1-AS1, IRAG1, CYB5A, WEE1, TMEM41B, PVALEF, ZNF407-AS1, CNDP1, CNDP2, ZNF407, LINC00298, LOC440028, SBF2-AS1, CLTA, CCIN, MELK, GNE, AMD1, SCML4, SWAP70, SNX3, METTL24,
PREP, ARMC2, CEP57L1, SESN1, CD164, CCDC162P, DDO, GPR6, RECK, GLIPR2, LINC00222, OR52E8, RNF38, RPF2, GTF3C6, GSTM2P1, CDC40, WASF1, CDK19, MTRES1, NR2E1, GALNT18, SLC22A16, MROCKI, MARCKS,
OR52E4, MICAL1, SMPD2, PPIL6, ZBTB24, FOXO3, HDAC2, CRYBG1, HS3ST5, AFG1L, CCKBR, SLC16A10, SOBP, RFPL4B, ATG5, PRDM1, SEC63, PDSS2, OSTM1, SLC60A2, FIG4, QRSL1, RTN4IP1, SBF2, BEND3,
LOC100422737, REV3L, AK9, TRAF3IP2, TRAF3IP2-AS1, OR51A2, TUBE1, FAM229B, CCN6, LAMA4, PAX5, LINC02880, FYN, SNX29P2, MOB2, XKRX, ZNF826P, MLLT10P1, DDAH1, RWDD1, ARL13A, TRMT2B, CALHM5, CALHM4, FAM162B,
KPNA5, ZUP1, RSPH4A, CALHM6, TRAPPC3L, LMTK1, TSPYL1, DSE, FRG1BP, TSPYL4, COL10A1, NT5DC1, TPI1P3, ASF1A, MCM9, MIR548B, VGLL2, RFX6, GPRC6A, LOC285762, NUS1, HOXB4, HOXB5, MIR10A, ROS1,
LOC100287632, FRK, DCBLD1, HOXB6, HOXB-AS3, HOXB7, HOXB8, GOPC, HOXB9, MIR196A1, HOXB2, HOXB3, GJA1, ANKRD30BL, MIR663B, FAM184A, BRD7P3, MIR3185, PRAC2, PRAC1, HOXB13, SLC35F1, ATP5MC1, TTLL6, CALCOCO2,
MAN1A1, CLVS2, HSF2, SERINC1, GIP, UBE2Z, SNF8, IGF2BP1, PHOSPHO1, FLJ40194, GNGT2, ABI3, B4GALNT2, TBC1D32, LINC01193, SMPDL3A, FABP7, CEP85L, TRDN, ARMS2, PLEKHA1, MIR3941, MTCL3, KIAA0408, PLN

Low copy number (99):
RGCC, TIMP3, TEC, SLC25A24, BAGE2, BAGE4, BAGE3, TPTE, GLDC, FTO, LOC389705, FBXO31, SLC20A2, PREX1, CLDN10, CLDN10-AS1, ZMAT4, DEFB109A, CADPS, MTAP, FRAS1, MID2, KAT6A, FAM66A, AP3M2,
LOC100130964, GINS4, DKK4, VDAC3, MIR486-1, LRRTM4, NKX6-3, PLAT, SYN3, GOLGA7, GBE1, POLB, PLPP5, IKBKB, STAR, LSM1, BAG4, LETM2, EIF4EBP1, ASH2L, DDHD2, ADRB3, TM2D2, HTRA4, SFRP1,
ADAM32, IDO1, ADAM18, GOT1L1, ZNF703, LOC728024, JAK2, NSD3, PLEKHA2, PLPBP, ERLIN2, TCIM, ADAM2, TACC1, RAB11FIP1, BRF2, LINC03042, CHRNA6, THAP1, MIR4469, ADGRA2, FAM90A10, FAM90A7, POTEA, RNF170,
GPAT4, SPAG11A, SMIM19, KCNU1, FNTA, HGSNAT, HOOK3, CHRNB3, SLC22A23, POMK, LOC284294, DEFB4B, MALT1, DEFB4A, BCRP2, ADAM9, ZNF705B, SPAG16, KAZN, UNC5D, RNF122, MAK16, TTI2, DUSP26

Set: PANC1
